shikimate kinase activity
Arabidopsis thaliana, Gene Ontology annotations

Catalysis of the reaction: ATP + shikimate = 3-phosphoshikimate + ADP + 2 H+.

Identifier: GO:0004765
Parent terms: is a kinase activity; is a phosphotransferase activity, alcohol group as acceptor
Aspect: molecular function
Evidence codes: IBA biological aspect of ancestor; IDA direct assay; IEA electronic annotation

Genes annotated directly (2):
- SK1 (shikimate kinase 1): enables, IDA PMID:19057671; IEA; IBA
- SK2 (shikimate kinase 2): enables, IDA PMID:19057671; IEA; IBA

Shown not to apply (2):
- SKL2 (shikimate kinase like 2): enables, IDA PMID:19057671
- SKL1 (shikimate kinase like 1): enables, IDA PMID:19057671
